Gene list: 2q21 1 copy number variation syndrome
Species: Homo sapiens
Database: Harmonizome dataset WikiPathways Pathways 2024
Link: https://www.wikipathways.org/pathways/WP5223.html
Set type: pathway
Association: protein-pathway associations from curated pathways
Measurement: association by literature curation

Genes (16):
AMER3, APC, ARHGEF4, CCDC42, CCDC74A, CDC27, FAM168B, GPR148, MZT2A, PLEKHB2, POTEE, RAC1, RHOA, STAT3, STMN2, TUBA3D
